# developmental and epileptic encephalopathy

Organism: Homo sapiens
Source: GenCC gene-disease validity submissions

Genes (6):
- GRIN2A (glutamate ionotropic receptor NMDA type subunit 2A): limited (autosomal recessive, PanelApp Australia) PMID:30544257 PMID:35983985
- ADAM22 (ADAM metallopeptidase domain 22): definitive (autosomal recessive, ClinGen) PMID:15876356 PMID:27066583
- MDGA2 (MAM domain containing glycosylphosphatidylinositol anchor 2): moderate (autosomal recessive, G2P) PMID:41570816
- PPP3CA (protein phosphatase 3 catalytic subunit alpha): definitive (autosomal dominant, ClinGen) PMID:28942967 PMID:29432562
- GUF1 (GTP binding elongation factor GUF1): limited (autosomal recessive, ClinGen) PMID:26486472 PMID:32487729
- YWHAG (tyrosine 3-monooxygenase/tryptophan 5-monooxygenase activation protein gamma): definitive (autosomal dominant, ClinGen) PMID:28777935 PMID:38491959

Identifier: MONDO:0100620
